# ubiquitin-like modifier activating enzyme activity

Organism: Drosophila melanogaster
Source: Gene Ontology annotations
Aspect: molecular function
Evidence codes: IEA electronic annotation

Catalysis of the activation of small proteins, such as ubiquitin or ubiquitin-like proteins, through the formation of an ATP-dependent high-energy thiolester bond.

Genes annotated directly: enables, IEA (8):
Aos1, APP-BP1, Atg7, Uba1, Uba2, Uba3, Uba4, Uba5

Further genes annotated to more specific terms (1):
- Taf1 (TBP-associated factor 1)

Identifier: GO:0008641
Parent terms: is a ligase activity, forming carbon-sulfur bonds; is a catalytic activity, acting on a protein; is a ATP-dependent activity
Child terms with annotated genes: ubiquitin activating enzyme activity (2); Atg12 activating enzyme activity (1); Atg8 activating enzyme activity (1); NEDD8 activating enzyme activity (2); SUMO activating enzyme activity (2); URM1 activating enzyme activity (1); UFM1 activating enzyme activity (1)
